# diastolic heart failure

Organism: Homo sapiens
Source: Harmonizome dataset DISEASES Text-mining Gene-Disease Association Evidence Scores
Set type: disease
Association: gene-disease associations from automated text-mining of biomedical literature
Measurement: association by text-mining

Genes (81):
SHF, ACE, NPPB, PLN, TTN, ANKRD1, CAVIN4, MYBPC3, LOXL3, NR3C2, INTU, ATP2A2, CTF1, DNAH8, MADD, MMP2, CCN2, CYBRD1, NPPA, CASQ2, NOS3, TIMP4, CASQ1, TRIP12, TIMP1,
PVALB, TAB1, MMP9, UTS2, TPM1, MYBPC2, AGTR1, MPG, TNNI3, THBS4, CYBA, MMP1, ELP1, IL6, FHL2, AGT, TNNT2, CRP, PRB3, CCL2, PPIF, PDE5A, MAP3K5, FKBP1A, ROCK1P1,
CAV1, VEGFB, GPER1, RYR2, MMP8, ECE1, MME, EFS, TTR, UCP3, TPM3, SLC11A2, TXN, ROCK1, MMP7, ATG7, PPARGC1A, CCN1, TNF, MYH7, DECR1, ANKS1A, CST3, NFATC1, ATP2C1,
MMP10, BBS2, TICAM2, ATG5, HLA-DMA, PPARA
